Curated Gene Ontology annotations of one organism (part 2 of 2)
Evidence codes: IC inferred by curator; IDA direct assay; IEP expression pattern; IMP mutant phenotype; IPI physical interaction; ISS sequence or structural similarity; NAS non-traceable author statement; ND no data; TAS traceable author statement

protein-arginine omega-N monomethyltransferase activity (molecular function, GO:0035241)
- Art4: enables, ISS

protein-arginine omega-N symmetric methyltransferase activity (molecular function, GO:0035243)
- Art7 (Protein arginine N-methyltransferase 7): enables, ISS

ribosome binding (molecular function, GO:0043022)
- RpS21: enables, ISS

single-stranded DNA binding (molecular function, GO:0003697)
- Dvir\GJ21636: enables, ISS

structural constituent of cytoskeleton (molecular function, GO:0005200)
- Jupiter: enables, ISS

tRNA binding (molecular function, GO:0000049)
- GJ21203: enables, ISS

transcription cis-regulatory region binding (molecular function, GO:0000976)
- mael: enables, ISS

transcription coregulator activity (molecular function, GO:0003712)
- Ddx1: enables, ISS
- lilli: enables, ISS
- ix: enables, ISS

translation elongation factor activity (molecular function, GO:0003746)
- mEFG1: enables, ISS

translation initiation factor activity (molecular function, GO:0003743)
- eIF3d2: enables, ISS
- eIF3b: enables, ISS
- eIF3a: enables, ISS
- eIF3d1: enables, ISS

trehalose transmembrane transporter activity (molecular function, GO:0015574)
- Tret1: enables, ISS

ubiquitin-protein transferase activity (molecular function, GO:0004842)
- neur: enables, ISS PMID:8001814

uroporphyrinogen decarboxylase activity (molecular function, GO:0004853)
- Urod (Uroporphyrinogen decarboxylase): enables, ISS

zinc ion binding (molecular function, GO:0008270)
- GJ19387: enables, ISS

'de novo' pyrimidine nucleobase biosynthetic process (biological process, GO:0006207)
- e(r) (Protein enhancer of rudimentary): involved in, TAS PMID:7896098

D-amino acid transport (biological process, GO:0042940)
- NAAT1: involved in, ISS

DNA synthesis involved in double-strand break repair via homologous recombination (biological process, GO:0043150)
- okr: involved in, ISS

L-tryptophan catabolic process (biological process, GO:0006569)
- v: involved in, ISS

Malpighian tubule morphogenesis (biological process, GO:0007443)
- thr: involved in, ISS
- twi: involved in, ISS

Mo-molybdopterin cofactor biosynthetic process (biological process, GO:0006777)
- Uba4: involved in, ISS
- Mocs2B: involved in, ISS

R2/R5 cell fate commitment (biological process, GO:0007463)
- ro: involved in, ISS

alcohol catabolic process (biological process, GO:0046164)
- Adh1: involved in, ISS

anaphase-promoting complex-dependent catabolic process (biological process, GO:0031145)
- GJ15767 (Ubiquitin-conjugating enzyme E2 S): involved in, ISS

biological_process (biological process, GO:0008150)
- GJ19543: involved in, ND
- GJ21397: involved in, ND
- WDY: involved in, ND
- Slh: involved in, ND
- GJ19011: involved in, ND
- GJ17503: involved in, ND
- GJ10153: involved in, ND
- cbx: involved in, ND
- clu: involved in, ND

cGMP metabolic process (biological process, GO:0046068)
- Pde6: involved in, ISS

calcium ion homeostasis (biological process, GO:0055074)
- Nmdar1: involved in, ISS

chemical synaptic transmission (biological process, GO:0007268)
- Nmdar1: involved in, ISS

chromatin organization (biological process, GO:0006325)
- Sgf11: involved in, ISS

chromatin remodeling (biological process, GO:0006338)
- Art4: involved in, ISS
- okr: involved in, ISS

cytoskeleton-dependent intracellular transport (biological process, GO:0030705)
- hook: involved in, ISS

defense response to Gram-positive bacterium (biological process, GO:0050830)
- Dvir\GJ19999 (ATP synthase F1 subunit epsilon): involved in, IDA PMID:19799950

dorsal appendage formation (biological process, GO:0046843)
- Dvir\GJ17518: involved in, IEP PMID:12963110

dorsal/ventral pattern formation (biological process, GO:0009953)
- bai (Transmembrane emp24 domain-containing protein bai): involved in, ISS
- eca (Transmembrane emp24 domain-containing protein eca): involved in, ISS

double-strand break repair (biological process, GO:0006302)
- Ddx1: involved in, ISS

double-strand break repair via homologous recombination (biological process, GO:0000724)
- okr: involved in, ISS

embryo development ending in birth or egg hatching (biological process, GO:0009792)
- kay: involved in, ISS

embryonic development via the syncytial blastoderm (biological process, GO:0001700)
- Ddx1: involved in, ISS

endocytosis (biological process, GO:0006897)
- hook: involved in, ISS PMID:9927460

endoplasmic reticulum to Golgi vesicle-mediated transport (biological process, GO:0006888)
- cni: involved in, ISS

epigenetic regulation of gene expression (biological process, GO:0040029)
- caly: involved in, ISS

establishment of ommatidial planar polarity (biological process, GO:0042067)
- ro: involved in, ISS

establishment or maintenance of cell polarity (biological process, GO:0007163)
- fz: involved in, IMP PMID:8770598

exit from mitosis (biological process, GO:0010458)
- GJ15767: involved in, ISS

flagellated sperm motility (biological process, GO:0030317)
- asun: involved in, ISS

gastrulation (biological process, GO:0007369)
- twi: involved in, ISS

germ-line stem cell population maintenance (biological process, GO:0030718)
- mael: involved in, ISS
- Usp36: involved in, ISS

glucose homeostasis (biological process, GO:0042593)
- foxo: involved in, ISS

heterochromatin formation (biological process, GO:0031507)
- caly: involved in, ISS

imaginal disc-derived wing margin morphogenesis (biological process, GO:0008587)
- wls: involved in, ISS

ionotropic glutamate receptor signaling pathway (biological process, GO:0035235)
- Nmdar1: involved in, ISS

iron-sulfur cluster assembly (biological process, GO:0016226)
- GJ13047 (Probable cytosolic Fe-S cluster assembly factor GJ13047): involved in, ISS
- Nubp1: involved in, ISS

lipid metabolic process (biological process, GO:0006629)
- sws: involved in, ISS

liquid clearance, open tracheal system (biological process, GO:0035002)
- Nach (Sodium channel protein Nach): involved in, ISS

long-term memory (biological process, GO:0007616)
- Nmdar1: involved in, ISS

mRNA export from nucleus (biological process, GO:0006406)
- e(y)2: involved in, ISS

maintenance of mitotic sister chromatid cohesion (biological process, GO:0034088)
- GJ10962: involved in, ISS

maturation of LSU-rRNA from tricistronic rRNA transcript (SSU-rRNA, 5.8S rRNA, LSU-rRNA) (biological process, GO:0000463)
- GJ17641: involved in, ISS
- GJ14807: involved in, ISS

meiotic DNA repair synthesis (biological process, GO:0000711)
- okr: involved in, ISS

meiotic metaphase chromosome alignment (biological process, GO:0051311)
- Spc25: involved in, ISS

meiotic spindle organization (biological process, GO:0000212)
- Spc25: involved in, ISS

membrane organization (biological process, GO:0061024)
- sws: involved in, ISS

mesoderm development (biological process, GO:0007498)
- neur: involved in, ISS PMID:8001814
- twi: involved in, ISS

mesodermal cell fate commitment (biological process, GO:0001710)
- twi: involved in, ISS

microtubule severing (biological process, GO:0051013)
- spas: involved in, ISS

mitochondrial DNA replication (biological process, GO:0006264)
- Dvir\GJ21636: involved in, ISS

mitochondrial electron transport, succinate to ubiquinone (biological process, GO:0006121)
- GJ20144: involved in, ISS

mitochondrial translation (biological process, GO:0032543)
- mRRF2: involved in, ISS

mitochondrial translational elongation (biological process, GO:0070125)
- mEFG1: involved in, ISS

mitotic metaphase chromosome alignment (biological process, GO:0007080)
- Spc25: involved in, ISS

mitotic sister chromatid segregation (biological process, GO:0000070)
- thr: involved in, ISS

negative regulation of DNA-templated transcription (biological process, GO:0045892)
- mael: involved in, ISS
- GJ17031: involved in, ISS

negative regulation of cell growth (biological process, GO:0030308)
- foxo: involved in, ISS

negative regulation of cell population proliferation (biological process, GO:0008285)
- foxo: acts upstream of, ISS

negative regulation of insulin receptor signaling pathway (biological process, GO:0046627)
- foxo: involved in, ISS

negative regulation of macroautophagy (biological process, GO:0016242)
- Usp36: involved in, ISS

negative regulation of mitotic recombination (biological process, GO:0045950)
- WRNexo: involved in, ISS

negative regulation of synaptic assembly at neuromuscular junction (biological process, GO:0045886)
- Fsn: involved in, ISS
- dbo (Kelch-like protein diablo): involved in, ISS

negative regulation of transcription by RNA polymerase II (biological process, GO:0000122)
- Nelf-E: involved in, ISS PMID:11814692

nervous system development (biological process, GO:0007399)
- neur: involved in, ISS PMID:8001814

neuromuscular synaptic transmission (biological process, GO:0007274)
- Fsn: involved in, ISS

neuron apoptotic process (biological process, GO:0051402)
- sws: involved in, ISS

neutral amino acid transport (biological process, GO:0015804)
- NAAT1: involved in, ISS

nuclear-transcribed mRNA catabolic process, nonsense-mediated decay (biological process, GO:0000184)
- GJ17645 (Nonsense-mediated mRNA decay factor SMG8): involved in, ISS

olfactory learning (biological process, GO:0008355)
- Nmdar1: involved in, ISS

oogenesis (biological process, GO:0048477)
- wuho: involved in, ISS

peptidyl-arginine methylation, to asymmetrical-dimethyl arginine (biological process, GO:0019919)
- Art4: involved in, ISS

periodic partitioning by pair rule gene (biological process, GO:0007366)
- lilli: involved in, ISS

peripheral nervous system development (biological process, GO:0007422)
- neur: involved in, ISS PMID:8001814

phosphatidylcholine metabolic process (biological process, GO:0046470)
- sws: involved in, ISS

photoreceptor cell differentiation (biological process, GO:0046530)
- flower: involved in, ISS

piRNA processing (biological process, GO:0034587)
- mael: involved in, ISS

positive regulation of DNA-templated transcription (biological process, GO:0045893)
- Sgf11: involved in, ISS
- Eaf: involved in, ISS

positive regulation of Wnt signaling pathway (biological process, GO:0030177)
- wls: involved in, ISS

positive regulation of heart contraction (biological process, GO:0045823)
- Crz: involved in, ISS

positive regulation of hippo signaling (biological process, GO:0035332)
- Kibra (Protein kibra): involved in, ISS

positive regulation of microtubule polymerization (biological process, GO:0031116)
- Jupiter: involved in, ISS

positive regulation of protein secretion (biological process, GO:0050714)
- wls: involved in, ISS

positive regulation of transcription by RNA polymerase II (biological process, GO:0045944)
- e(y)2: involved in, ISS

primary miRNA processing (biological process, GO:0031053)
- Ars2: involved in, ISS

protein N-linked glycosylation (biological process, GO:0006487)
- GJ18037: involved in, ISS

protein adenylylation (biological process, GO:0018117)
- GJ12914: involved in, ISS

protein autoprocessing (biological process, GO:0016540)
- hh: involved in, ISS

protein deubiquitination (biological process, GO:0016579)
- Usp36: involved in, ISS

protein maturation (biological process, GO:0051604)
- Ciao1 (Probable cytosolic iron-sulfur protein assembly protein Ciao1): involved in, ISS

protein-FAD linkage (biological process, GO:0018293)
- GJ20144: involved in, ISS

regulation of DNA-templated transcription (biological process, GO:0006355)
- gl: involved in, ISS PMID:7604032
- Dvir\Ubx: involved in, ISS
- lilli: involved in, ISS
- Art4: involved in, ISS
- foxo: involved in, ISS

regulation of R7 cell differentiation (biological process, GO:0045676)
- sina: involved in, ISS PMID:1946441

regulation of cell population proliferation (biological process, GO:0042127)
- RpS21: involved in, ISS

regulation of circadian sleep/wake cycle, sleep (biological process, GO:0045187)
- qvr: involved in, ISS

regulation of cytoskeleton organization (biological process, GO:0051493)
- lilli: involved in, ISS

regulation of double-strand break repair via homologous recombination (biological process, GO:0010569)
- GJ16649: involved in, ISS

regulation of fertilization (biological process, GO:0080154)
- asun: involved in, ISS

regulation of intracellular protein transport (biological process, GO:0033157)
- wls: involved in, ISS

regulation of lipid metabolic process (biological process, GO:0019216)
- foxo: involved in, ISS

regulation of lipid transport (biological process, GO:0032368)
- lilli: involved in, ISS

regulation of membrane potential (biological process, GO:0042391)
- Nmdar1: involved in, ISS

regulation of mitotic cell cycle (biological process, GO:0007346)
- asun: involved in, ISS

regulation of striated muscle tissue development (biological process, GO:0016202)
- twi: involved in, ISS

regulation of synapse structure or activity (biological process, GO:0050803)
- EndoA: involved in, ISS

regulation of transcription by RNA polymerase II (biological process, GO:0006357)
- ix: involved in, ISS
- ATbp: involved in, ISS

regulation of translational initiation (biological process, GO:0006446)
- eIF3d2: involved in, ISS
- eIF3b: involved in, ISS
- eIF3a: involved in, ISS
- eIF3d1: involved in, ISS

regulatory ncRNA-mediated gene silencing (biological process, GO:0031047)
- mael: involved in, ISS

regulatory ncRNA-mediated post-transcriptional gene silencing (biological process, GO:0035194)
- Ars2: involved in, ISS

response to gravity (biological process, GO:0009629)
- shep (Protein alan shepard): involved in, ISS

response to insecticide (biological process, GO:0017085)
- Dvir\Cyp6g1b (Cyp6g1 homolog b, isoform A): involved in, IMP PMID:24416303
- Dvir\Cyp6g1a (Cyp6g1 homolog a): involved in, IMP PMID:24416303

response to ionizing radiation (biological process, GO:0010212)
- okr: involved in, ISS

ribosomal small subunit biogenesis (biological process, GO:0042274)
- Mat89Ba: involved in, ISS

ribosome disassembly (biological process, GO:0032790)
- mRRF2: involved in, ISS

segment polarity determination (biological process, GO:0007367)
- hh: involved in, ISS
- wls: involved in, ISS

sensory organ development (biological process, GO:0007423)
- sina: involved in, ISS PMID:1946441
- neur: involved in, ISS PMID:8001814

sensory organ precursor cell fate determination (biological process, GO:0016360)
- neur: involved in, ISS PMID:8001814

sex-chromosome dosage compensation (biological process, GO:0007549)
- msl-3: involved in, ISS PMID:10908644

smoothened signaling pathway (biological process, GO:0007224)
- iHog: involved in, ISS

sodium ion transport (biological process, GO:0006814)
- NAAT1: involved in, ISS

somatic stem cell population maintenance (biological process, GO:0035019)
- Usp36: involved in, ISS

sperm individualization (biological process, GO:0007291)
- soti (Male-specific protein scotti): involved in, ISS

spermatogenesis (biological process, GO:0007283)
- mael: involved in, ISS
- wuho: involved in, ISS

synaptic vesicle endocytosis (biological process, GO:0048488)
- EndoA: involved in, ISS
- flower: involved in, ISS

tRNA splicing, via endonucleolytic cleavage and ligation (biological process, GO:0006388)
- cbc: involved in, ISS

tRNA thio-modification (biological process, GO:0034227)
- GJ18095: involved in, ISS
- GJ21203: involved in, ISS

tRNA wobble uridine modification (biological process, GO:0002098)
- GJ18095: involved in, ISS
- GJ21203: involved in, ISS

terminal region determination (biological process, GO:0007362)
- csw: involved in, ISS

torso signaling pathway (biological process, GO:0008293)
- csw: involved in, ISS

transcription by RNA polymerase II (biological process, GO:0006366)
- Tbp: involved in, ISS

transcription by RNA polymerase III (biological process, GO:0006383)
- Tbp: involved in, ISS

transcription initiation-coupled chromatin remodeling (biological process, GO:0045815)
- esc: involved in, ISS

trehalose transport (biological process, GO:0015771)
- Tret1: involved in, ISS

ubiquitin-dependent protein catabolic process (biological process, GO:0006511)
- sina: involved in, ISS PMID:1946441

ventral furrow formation (biological process, GO:0007370)
- twi: involved in, ISS

Organism: Drosophila virilis
